Organism: Homo sapiens
Source: DisGeNET, all sources
Class: Disease or Syndrome

Score 0.3 or more (29):
- LEP (leptin)
- CCL2 (C-C motif chemokine ligand 2)
- INSR (insulin receptor)
- MC4R (melanocortin 4 receptor)
- LEPR (leptin receptor)
- GCG (glucagon)
- GLUD1 (glutamate dehydrogenase 1)
- INS (insulin)
- IRS1 (insulin receptor substrate 1)
- TNF (tumor necrosis factor)
- UCP2 (uncoupling protein 2)
- PTPN1 (protein tyrosine phosphatase non-receptor type 1)
- NOS3 (nitric oxide synthase 3)
- GPX1 (glutathione peroxidase 1)
- FOXA2 (forkhead box A2)
- FANCC (FA complementation group C)
- FBN1 (fibrillin 1)
- CD163 (CD163 molecule)
- CD40 (CD40 molecule)
- CD68 (CD68 molecule)
- COL3A1 (collagen type III alpha 1 chain)
- TSC22D3 (TSC22 domain family member 3)
- FANCA (FA complementation group A)
- FCGR3B (Fc gamma receptor IIIb)
- HMOX1 (heme oxygenase 1)
- ITGAM (integrin subunit alpha M)
- MRC1 (mannose receptor C-type 1)
- ADIPOQ (adiponectin, C1Q and collagen domain containing)
- NEIL1 (nei like DNA glycosylase 1)

Score 0.1 to 0.3 (144):
GIP, AGTR1, SCD, ADIPOR1, ADIPOR2, GFPT1, HNF4A, IREB2, LIPC, NPY5R, PFKFB1, PRKCD, PRKCQ, PTEN, RPS6KB1, SLC27A1, KCNJ11, PPARG, LMNA, POMC, CAV1, DBH, PLIN1, ALMS1, PCSK1,
PMM2, SH2B1, BSCL2, CAVIN1, ABCA4, AHR, AKT1, ARL3, BBS2, CA4, CNGB1, CNGA1, CRX, ESR1, FOS, GCK, GH1, GUCA1B, IDH3A, IDH3B, IGF1, IL6, IMPDH1, SNHG14, LPL,
MAK, NDN, NEK2, NRL, SERPINE1, PDE6A, PDE6G, PDE6B, PIK3CA, PIK3CB, PIK3CD, PIK3CG, PMS2, RBP3, PRPH2, RGR, RHO, RLBP1, ROM1, RP9, RP1, RP2, RPGR, RPE65, SAG,
SIM1, SLC2A4, SNRPN, ABCC8, TUB, TULP1, USH2A, CLRN1, BEST1, MKRN3, IFT88, OFD1, PROM1, HERC2, PRPF4, PRPF3, LRAT, IFT140, DHX38, NR2E3, MKRN3-AS1, TOPORS, ZMPSTE24, MERTK, AGPAT2,
PRPF8, SNRNP200, ARHGEF18, CRB1, ARL2BP, NPAP1, PRPF6, FSCN2, PRPF31, IFT172, SCAPER, IMPG2, MAGEL2, AHI1, ASXL2, POMGNT1, SPATA7, KIZ, KLHL7, KIAA1549, SLC7A14, AGBL5, SEMA4A, ZNF408, DHDDS,
DCAF17, ARL6, FAM161A, CDHR1, REEP6, TTC8, DIS3L2, ZNF513, HGSNAT, RDH12, PWAR1, CFAP418, SNORD115-1, EYS, CERKL, PCARE, PRCD, PWRN1, SNORD116-1

Score below 0.1, mostly text-mined (447):
CRP, GLP1R, IRS2, IDE, APOE, CD59, FGF21, EHMT1, ZGLP1, NR3C1, HADH, APLN, RETN, FASN, HK2, PYY, VEGFA, PNPLA3, AKT2, PTK2B, FOXO1, IL1B, PRL, SHBG, SREBF1,
PPARGC1A, SIRT1, ABCA1, AGT, CEACAM1, CDKN1C, CETP, CNR1, ACE, DPP4, FABP2, GHR, IGF1R, IGFBP1, IL1A, PDX1, NFE2L2, NPY, PPARA, REN, SST, HNF1A, TFRC, KL, H6PD,
TBC1D4, PCSK9, ADRB3, ALB, APOB, APOD, BGLAP, CD14, CD36, MAPK14, CYBB, CYP19A1, EHHADH, ERBB2, ERN1, FABP4, GABPA, FFAR1, GPT, GSK3B, HSD17B10, IAPP, IGF2, IGFBP2, IGFBP3,
CXCL8, LDLR, LTA, MC3R, MTTP, PDK4, PRKAA1, PRKAA2, PRKAB1, PRKCA, PRKCB, PRKCZ, MAPK8, PTPN6, RAG1, RBP4, SGK1, ST3GAL4, SLC5A2, SOX9, STAT1, STAT3, TLR2, TLR4, TP53,
UCP3, UGDH, VIM, TRPV1, AKR1C3, CARTPT, FST, CIB2, CAPN10, CRYL1, ANGPTL4, GHRL, ANGPTL8, JPH3, ELOVL6, PRRT2, ANTXR2, QRFP, LOC102723407, A2M, ACACA, ACLY, ACTB, PLIN2, GRK2,
AGER, JAG1, NR0B1, AHSG, ALDH2, AMY1A, AMY1B, AMY1C, ANGPT1, ANXA1, ANXA6, APC, APEX1, APOA2, APOC1, APOC3, APP, AQP1, AQP3, AQP7, AQP9, AR, ATP2B1, AVP, BAX,
BCHE, CCND1, BDNF, BMP2, BMPR2, BTC, KLF5, DDR1, CAD, CALCA, CANX, SERPINA6, CCNG2, CD40LG, CD63, CDC42, CDK4, CDK8, CPT1A, CPT1B, CREBBP, CS, CTSH, CUX1, CYP1A2,
CYP17A1, DBP, DDIT3, DECR1, DIO2, DYNC1H1, ATN1, DSPP, DUSP1, DYRK1A, EGR1, EIF5A, ELANE, F2RL2, F3, FABP3, FCN2, FGF11, FKBP5, FLT1, FOSB, FPR1, NR5A1, GAST, G6PC1,
GCGR, GCHFR, GDF2, MSTN, GIPR, GLA, GLB1, GCLC, GCLM, GRB10, GSN, GTF3A, GYS1, HCLS1, HIF1A, HLA-DRB1, HMGB1, HRAS, HES1, HSD11B1, HTR2B, HTR2C, IARS1, IFI27, IFNG,
IFNGR1, IGFALS, IL2RB, IL4, IL10, IL12A, IL18, IRAK1, JAK2, KCNJ15, KCNQ1, KLK1, KRT16, LECT2, LIPE, LNPEP, LRP5, NAA10, SMAD3, MAPT, MEN1, MELTF, MGAT5, MIP, MMP12,
MNAT1, MPI, MT1B, MT1L, MT2A, MTNR1B, NR4A2, MYLK, NFKBIA, NIT1, NTS, NUCB2, P2RX7, PAH, PAX4, PAX6, PCNA, ENPP1, PKD1, PKNOX1, PLAU, PLTP, PPP2R2C, PTPA, PPP2R5B,
PPY, MAPK9, PSMD9, PTGDS, PTH, PTPRA, PTPRD, RAB5B, MOK, RARRES1, RARRES2, RENBP, ROCK1, ROS1, SCNN1A, CCL3, CXCL12, SFTPB, SFTPC, SI, SLC2A1, SLC2A3, SNAP25, SP1, SPP1,
SURF1, TCF3, TCF7L2, ZEB1, CRIPTO3, TEK, TFPI, TM7SF2, TNFRSF1A, TNFRSF1B, TPD52, TPM1, TPO, TWIST1, UCP1, KDM6A, VCAM1, WFS1, XBP1, ZFP36, CNBP, PDHX, FGF23, HMGA2, GDF5,
STK24, NR0B2, KLF11, OGT, BHLHE40, KHSRP, ABCB11, PDE5A, VAMP8, BECN1, PEA15, TNFSF10, TMEM11, HDAC3, CDK5R1, MGAM, HAP1, NTN1, GGPS1, PICK1, BMS1, ARHGEF11, SLC23A2, NR1I3, NDC80,
ZNRD2, OLFM4, TXNIP, DCTN6, GNA13, NFAT5, TCFL5, GPR83, RALBP1, PRDX3, PSIP1, DUSP12, FAIM2, LPIN1, ARHGEF12, SIRT4, SIRT3, SLC39A14, RBFOX2, SH3BP4, MTCH2, BACE2, PRKD2, PTPN22, MYCBP,
NOX1, SIGLEC7, SNX5, IL37, HPGDS, ANGPTL3, CD274, KCNIP1, NOX4, NOX3, TMED7, MLXIPL, NT5C3A, SNX9, SCLY, ARID4B, HDL3, SLC38A2, DLL4, UGT1A1, RBFOX1, SLC30A10, KDM3A, PNPLA2, CIP2A,
G6PC2, ASPSCR1, FTO, STEAP4, TET1, LPAL2, ACAD10, KCNH6, CCDC8, ADGRV1, AKT1S1, PROK1, TRIM63, FTMT, CDCA5, NLRP3, APOA5, OSR1, KLF14, TMPRSS6, SGMS2, SLC30A8, GLIS3, RSPO1, TICAM2,
ENHO, MALAT1, LINC01194, MIR106B, MIR132, MIR15A, MIR21, MIR27B, MIR29A, MIR99A, EIF2AK4, TRIM72, MIR424, MIR449A, DELYQ11, SFTPA1, SFTPA2, TMED7-TICAM2, UPK3B, RN7SL263P, LOC107985770, H3P23

Disease: Hyperinsulinism
UMLS: C0020459
